# ricin

Organism: Homo sapiens
Source: Harmonizome dataset GeneRIF Biological Term Annotations
Set type: biological term
Association: gene-biological term associations from literature-supported statements describing functions of genes
Measurement: association by literature curation

Genes (18):
- ANXA1 (annexin A1)
- ANXA2 (annexin A2)
- BAG6 (BAG cochaperone 6)
- CASP3 (caspase 3)
- CXCL8 (C-X-C motif chemokine ligand 8)
- EDEM1 (ER degradation enhancing alpha-mannosidase like protein 1)
- EIF2AK2 (eukaryotic translation initiation factor 2 alpha kinase 2)
- HSP90AA1 (heat shock protein 90 alpha family class A member 1)
- HSPA8 (heat shock protein family A (Hsp70) member 8)
- PDIA2 (protein disulfide isomerase family A member 2)
- PIK3C3 (phosphatidylinositol 3-kinase catalytic subunit type 3)
- RAB6A (RAB6A, member RAS oncogene family)
- RPLP1 (ribosomal protein lateral stalk subunit P1)
- RPLP2 (ribosomal protein lateral stalk subunit P2)
- SNX2 (sorting nexin 2)
- SNX4 (sorting nexin 4)
- STUB1 (STIP1 homology and U-box containing protein 1)
- TMX1 (thioredoxin related transmembrane protein 1)
